# PICALM

Organism: Homo sapiens
Source: Harmonizome dataset Pathway Commons Protein-Protein Interactions
Set type: interacting protein
Association: protein-protein associations from low-throughput or high-throughput protein-protein interaction data
Measurement: association by data aggregation

phosphatidylinositol binding clathrin assembly protein. This gene encodes a clathrin assembly protein, which recruits clathrin and adaptor protein complex 2 (AP2) to cell membranes at sites of coated-pit formation and clathrin-vesicle assembly. The protein may be required to determine the amount of membrane to be recycled, possibly by regulating the size of the clathrin cage. The protein is involved in AP2-dependent clathrin-mediated endocytosis at the neuromuscular junction. A chromosomal translocation t(10;11)(p13;q14) leading to the fusion of this gene and the MLLT10 gene is found in acute lymphoblastic leukemia, acute myeloid leukemia and malignant lymphomas. The polymorphisms of this gene are associated with the risk of Alzheimer disease. Multiple alternatively spliced transcript variants encoding different isoforms have been found for this gene. [provided by RefSeq, May 2011] (NCBI Entrez Gene Database, 8301)

Genes (1275):
AARS1, ABCC2, ABCE1, ABCF1, ABCF3, ACACA, ACAT1, ACIN1, ACLY, ACO2, ACOT13, ACP1, ACSM3, ACTB, ACTBL2, ACTC1, ACTL6A, ACTN4, ACTR1A, ACTR2, ACTR3, ADAMTSL4, ADNP, AFDN, AFG2A,
AFG2B, AGFG1, AHNAK, AIMP2, AK2, AKAP8, AKR1C1, AKR7A2, ALDH18A1, ALDH1B1, ALDOA, ALYREF, ANAPC1, ANAPC2, ANAPC7, ANKHD1, ANKRD17, ANLN, ANP32B, ANXA1, ANXA11, ANXA2, ANXA7, AP1B1, AP2A1,
AP2A2, AP2B1, AP2M1, AP2S1, AP3B1, APBB1IP, API5, APOB, APOBEC3C, APOE, APRT, AQR, ARAP1, ARCN1, ARF4, ARF5, ARF6, ARFGEF2, ARFIP1, ARGLU1, ARHGEF1, ARHGEF2, ARID1A, ARL2, ARPC3,
ARPC4, ASNS, ATAD3A, ATM, ATP5F1A, ATP5F1B, ATP5F1C, ATP5ME, ATP5PO, ATP6V1B2, ATP6V1E1, ATP6V1F, ATR, ATRX, ATXN2L, AURKA, AURKB, BABAM1, BAG2, BAG6, BAZ1A, BCAS2, BCL7C, BCLAF1, BID,
BLM, BLVRB, BMP2K, BOLA2, BRD2, BRD4, BRD7, BRD8, BRIX1, BROX, BTAF1, BUB1, BUB1B, BUB3, BYSL, BZW1, BZW2, C1QBP, CACYBP, CAD, CAND1, CAP1, CAPG, CAPN1, CAPNS1,
CAPRIN1, CAPZA1, CAPZB, CARD10, CASP3, CASP8, CBL, CBX3, CCAR1, CCDC180, CCNB1, CCNT1, CCT2, CCT3, CCT4, CCT5, CCT6A, CCT7, CCT8, CD2AP, CD55, CDC16, CDC20, CDC23, CDC27,
CDC5L, CDC73, CDK1, CDK12, CDK3, CDK9, CDKN2AIP, CELF2, CFL1, CHCHD3, CHD1L, CHD3, CHD4, CHD7, CHD8, CHEK1, CHERP, CHMP2A, CHMP4B, CIRBP, CKAP5, CLASP1, CLIC1, CLIC2, CLIC5,
CLINT1, CLNS1A, CLP1, CLTA, CLTB, CLTC, CLTCL1, CNBP, CNN2, CNOT1, CNOT10, CNOT12, CNOT3, COASY, COMT, COPA, COPB1, COPB2, COPE, COPG1, COPG2, COPS3, COPS5, COPS6, CORO1B,
CORO1C, CPNE1, CPNE3, CPSF1, CPSF2, CPSF3, CPSF4, CPSF6, CPSF7, CRKL, CSE1L, CSK, CSNK1A1, CSNK2A1, CSNK2B, CSTF3, CTNNA1, CTNND1, CTSD, CTSH, CTTN, CUL1, CWC15, CYCS, DAB2,
DARS1, DAZAP1, DBN1, DCTN1, DCTN2, DDB1, DDIT3, DDOST, DDX1, DDX17, DDX18, DDX19A, DDX19B, DDX21, DDX23, DDX28, DDX39A, DDX39B, DDX3X, DDX41, DDX42, DDX46, DDX47, DDX5, DDX6,
DECR1, DEPDC7, DHX15, DHX16, DHX30, DHX8, DHX9, DIAPH1, DIAPH3, DIDO1, DIMT1, DLD, DMAP1, DNAJA1, DNAJB1, DNAJC13, DNAJC6, DNAJC7, DNM1L, DNM2, DNMT1, DOCK1, DOCK2, DOCK5, DOCK8,
DPF2, DRG1, DSP, DTYMK, DYNC1H1, DYNC1LI1, DYNC1LI2, EBNA1BP2, ECPAS, ECT2, EDC4, EEF1A1, EEF1B2, EEF1D, EEF1E1, EEF2, EEFSEC, EFTUD2, EGFR, EHD1, EHD2, EHD4, EHMT1, EIF2B4, EIF2D,
EIF2S1, EIF2S2, EIF2S3, EIF3A, EIF3B, EIF3C, EIF3D, EIF3E, EIF3F, EIF3G, EIF3H, EIF3I, EIF3K, EIF3L, EIF4A1, EIF4A2, EIF4A3, EIF4E, EIF4G1, EIF4G2, EIF4H, EIF5, EIF5B, ELAVL1, ELF2,
ELP1, EMD, EMG1, ENAH, ENO1, EPB41, EPB41L3, EPN1, EPPK1, EPRS1, EPS15, EPS15L1, EPS8L2, ERAL1, ERCC1, ERCC6L, ERLIN1, ERLIN2, ESD, ESYT1, ESYT2, ETF1, ETV6, EWSR1, EXOC1,
EXOC2, EXOC3, EXOC4, EXOC5, EXOC7, EXOSC10, EXOSC6, FAF1, FANCD2, FANCI, FARS2, FARSB, FASN, FAU, FBL, FDFT1, FEN1, FERMT1, FERMT3, FHOD1, FIP1L1, FKBP4, FLNA, FLNB, FLNC,
FLOT1, FLOT2, FN1, FSCN1, FUBP1, FUBP3, FUS, FYTTD1, G3BP1, G3BP2, G6PD, GALE, GALK1, GANAB, GAPDH, GAR1, GART, GATAD2A, GATAD2B, GCN1, GDI2, GEMIN4, GEMIN6, GLRX3, GLUD1,
GMPS, GNA14, GNAI3, GNAS, GNB1L, GNB3, GOLGA7, GOLGB1, GP1BB, GPS2, GRB2, GSDME, GSPT1, GSTK1, GSTO1, GSTP1, GTF2B, GTF2I, GTF3C1, GTF3C2, GTF3C3, GTF3C4, GTF3C5, GTPBP1, GTPBP4,
GULP1, H1-10, H1-4, H1-5, H2AC1, H2AZ2, H2BC11, H2BC12L, H2BC13, H3-4, H4C6, HADHA, HAUS7, HBA2, HBE1, HBG1, HBG2, HBS1L, HBZ, HDAC1, HDAC2, HDLBP, HEATR1, HELLS, HIC2,
HIP1, HIP1R, HIRA, HK2, HLTF, HMGA1, HMGB1, HMGB2, HNRNPA0, HNRNPA1, HNRNPA2B1, HNRNPA3, HNRNPAB, HNRNPC, HNRNPD, HNRNPDL, HNRNPF, HNRNPH1, HNRNPH2, HNRNPH3, HNRNPK, HNRNPL, HNRNPM, HNRNPR, HNRNPU,
HP1BP3, HSD17B10, HSP90AA1, HSP90AB1, HSP90B1, HSPA12A, HSPA1B, HSPA5, HSPA6, HSPA8, HSPA9, HSPB1, HSPD1, HSPE1, HSPG2, HTATSF1, HUWE1, IARS1, IDI1, IGF2BP1, IGF2BP2, IGF2BP3, IGF2R, IGHG1, IK,
ILF2, ILF3, ILK, IMMT, IMPDH2, INPPL1, INTS1, INTS12, INTS13, INTS3, INTS6, INTS8, IPO4, IPO5, IPO7, IPO9, IQGAP1, IST1, ITGA4, ITGA5, ITGAV, ITGB1, ITPK1, ITSN1, ITSN2,
KANK2, KANSL1, KARS1, KDM1A, KHDRBS1, KHSRP, KIDINS220, KIF11, KIF21A, KIF27, KIF2C, KIF4A, KIFBP, KMT2D, KNL1, KPNA1, KPNA2, KPNB1, KRT1, KRT10, KRT16, KRT18, KRT19, KRT2, KRT31,
KRT5, KRT6A, KRT8, KTI12, LAMTOR3, LARP1, LARS1, LAS1L, LASP1, LCP1, LDHA, LDHB, LDLRAP1, LENG9, LGALS1, LGSN, LIMS1, LIN28B, LMNA, LMNB1, LMO7, LONP1, LRBA, LRPPRC, LRRC1,
LRRC40, LRRC47, LRRC59, LRWD1, LSM12, LSM3, LUC7L2, LYAR, LYPLA1, MACF1, MACROD1, MACROH2A1, MAD1L1, MAGED2, MAGEE2, MAP2K2, MAP2K3, MAP2K4, MAP2K7, MAP4, MAP7, MAPK1, MAPRE1, MARK2, MARS1,
MATR3, MBD3, MBNL1, MCM2, MCM3, MCM5, MCM6, MCM7, MDH2, MDN1, MED12, MED12L, MED16, MED4, MELK, MEMO1, METTL13, MIF, MLH1, MLKL, MORF4L1, MORF4L2, MPP1, MPP2, MRE11,
MRPL13, MRPL19, MRPS23, MRPS28, MRPS34, MRPS6, MRTO4, MSH2, MSH6, MSN, MTA2, MTA3, MTHFD1, MTREX, MVP, MYBBP1A, MYH10, MYH9, MYL12B, MYL4, MYL6, MYO15B, MYO18A, NAA15, NAA38,
NACA, NACC1, NAPA, NAPG, NARS1, NAT10, NBN, NCAPD2, NCAPG, NCAPH, NCBP1, NCOR1, NCOR2, NDC80, NDUFA2, NDUFA5, NDUFA9, NDUFS1, NDUFS3, NDUFV2, NECAP2, NELFB, NELFCD, NF1, NFIC,
NFKB2, NHP2, NIBAN2, NIPBL, NOLC1, NONO, NOP56, NOP58, NPM1, NQO1, NR2C2, NR2F2, NR2F6, NRG1, NSF, NSUN2, NSUN5, NTPCR, NUCLEOLIN, NUDC, NUDT21, NUF2, NUP107, NUP153, NUP155,
NUP188, NUP205, NUP210, NUP214, NUP37, NUP93, OLA1, ORC2, ORC3, OXSR1, PA2G4, PABPC1, PABPC4, PABPN1, PAFAH1B2, PAFAH1B3, PAICS, PAK1, PAK4, PARP1, PARP4, PARVA, PARVB, PAXIP1, PBRM1,
PCBP1, PCBP2, PCF11, PCM1, PCMT1, PCNA, PCNT, PDAP1, PDCD10, PDCD5, PDCD6IP, PDHA1, PDHB, PDIA6, PDLIM5, PDLIM7, PELI2, PELO, PELP1, PES1, PFDN2, PFKL, PFKM, PFKP, PFN1,
PGAM5, PGK1, PHB1, PHB2, PHF5A, PHGDH, PI4KA, PIK3R2, PIK3R4, PIN1, PKM, PKN2, PKP3, PLCG1, PLEC, PLK1, PLRG1, PMVK, PNN, PNP, POGZ, POLD1, POLE, POLR1C, POLR2A,
POLR2C, POLR2E, POLR3D, POLR3E, PPA1, PPFIA1, PPIA, PPID, PPIH, PPIL1, PPM1D, PPP1CA, PPP1CB, PPP1CC, PPP2CA, PPP2R1A, PPP2R1B, PPT1, PRCC, PRDX2, PRDX3, PRDX6, PRKAG1, PRKCB, PRKDC,
PRMT1, PRMT5, PRP4K, PRPF19, PRPF3, PRPF4, PRPF40A, PRPF6, PRPF8, PRPS2, PRRC2C, PSMA1, PSMA2, PSMA3, PSMA4, PSMA5, PSMA6, PSMA7, PSMB1, PSMB2, PSMB3, PSMB5, PSMB6, PSMC1, PSMC2,
PSMC3, PSMC4, PSMC5, PSMC6, PSMD1, PSMD11, PSMD12, PSMD13, PSMD2, PSMD3, PSMD9, PSME3, PSMG1, PSMG2, PSTPIP2, PTBP1, PTBP2, PTBP3, PTCD3, PTGES3, PTPN11, PTPN23, PUF60, PUM1, PUM2,
PURA, PWP1, PYCR1, QARS, QKI, RAB10, RAB11B, RAB35, RAB5C, RAB7A, RAC1, RAC2, RACGAP1, RACK1, RAD18, RAD21, RAD50, RAE1, RALY, RAN, RANBP1, RANBP2, RANGAP1, RAP1B, RAP2B,
RARS1, RAVER1, RBBP4, RBBP5, RBBP7, RBM10, RBM12, RBM14, RBM15, RBM17, RBM3, RBM39, RBM4, RBM45, RBM7, RBMX, RBMXL2, RCC1, RCC2, RCOR1, RFC2, RFC3, RFC4, RFC5, RFX1,
RFX5, RIF1, RING1, RIOK1, RNF130, RNF17, RNF2, RNF32-DT, RNH1, ROCK2, RPA1, RPA2, RPL10, RPL10A, RPL11, RPL12, RPL13, RPL13A, RPL14, RPL15, RPL17, RPL18, RPL18A, RPL19, RPL21,
RPL22, RPL23A, RPL24, RPL26, RPL27A, RPL28, RPL29, RPL3, RPL30, RPL31, RPL32, RPL35, RPL36, RPL38, RPL4, RPL5, RPL6, RPL7, RPL7A, RPL8, RPLP0, RPLP2, RPN1, RPS10, RPS11,
RPS13, RPS14, RPS15, RPS15A, RPS16, RPS18, RPS19, RPS2, RPS20, RPS21, RPS23, RPS24, RPS25, RPS26, RPS27, RPS28, RPS3, RPS3A, RPS4X, RPS5, RPS6, RPS6KA4, RPS6KB2, RPS7, RPS8,
RPS9, RPSA, RSL1D1, RSU1, RTCB, RTRAF, RUVBL1, RUVBL2, RXRB, S100A7, S100A8, SAR1A, SAR1B, SARS1, SART1, SART3, SCAF8, SCAP, SCRIB, SCYL2, SDCBP, SDHA, SDHB, SEC22B, SEC23A,
SEC23B, SEC24C, SEC24D, SEC31A, SEC31B, SEC61B, SEH1L, SENP3, SEPSECS, SEPTIN2, SEPTIN7, SEPTIN9, SERBP1, SET, SETX, SF1, SF3A1, SF3A2, SF3A3, SF3B1, SF3B2, SF3B3, SF3B4, SFI1, SFPQ,
SH3GLB2, SHC1, SHOC2, SHROOM3, SIN3A, SIPA1, SIRT1, SLC25A1, SLC25A5, SLC2A1, SLC3A2, SLIRP, SMAP2, SMARCA2, SMARCA4, SMARCA5, SMARCAD1, SMARCB1, SMARCC1, SMARCC2, SMARCD1, SMARCE1, SMC1A, SMC2, SMC3,
SMC4, SMCHD1, SMN2, SNAP23, SNAPC4, SND1, SNRNP200, SNRNP40, SNRNP70, SNRPA, SNRPA1, SNRPB, SNRPB2, SNRPD1, SNRPD2, SNRPD3, SNRPE, SNRPF, SNU13, SNUPN, SNW1, SNX12, SNX2, SNX3, SPEN,
SPTAN1, SPTBN1, SQSTM1, SREK1, SRI, SRM, SRP14, SRP19, SRP54, SRP68, SRP72, SRP9, SRRM1, SRRM2, SRSF1, SRSF11, SRSF2, SRSF3, SRSF4, SRSF5, SRSF6, SRSF7, SRSF9, SSB, SSBP1,
SSRP1, SSUH2, ST13, STAB1, STAG1, STAG2, STAT3, STAT5B, STAU1, STIP1, STK24, STMN1, STOM, STON2, STX4, STXBP3, SUB1, SUGT1, SUMO1, SUPT16H, SUPT5H, SUPV3L1, SYK, SYMPK, SYNCRIP,
TAB1, TAB3, TAF12, TAF15, TAF5L, TAF9, TAGLN2, TANC2, TAOK1, TARDBP, TARS1, TBC1D15, TBL1XR1, TCERG1, TCP1, TFAM, TFRC, TGM2, THAP1, THOC1, THOC2, THRAP3, TIA1, TIAL1, TK1,
TKT, TLN1, TLN2, TMOD3, TMPO, TNFAIP2, TNPO1, TOMM34, TOP1, TOP2A, TOX4, TPM3, TPR, TPX2, TRAP1, TRIM21, TRIM28, TRIP12, TRIP13, TRMT1L, TRRAP, TRUB1, TSG101, TTC9C, TTK,
TTLL12, TUBA1C, TUBA3E, TUBA4A, TUBB, TUBB1, TUBB3, TUBB4B, TUBB6, TUBG1, TUBGCP2, TUBGCP3, TUBGCP4, TUFM, TWF1, TXN, U2AF1, U2AF2, U2SURP, UBA5, UBAP2L, UBC, UBE2L3, UBE2M, UBE2N,
UBE2NL, UBE2Q1, UBE2S, UBL4A, UBL5, UBN1, UBR4, UCHL5, UCK2, UMPS, UNC45A, UPF1, UPF2, USO1, USP10, USP15, USP24, USP39, USP48, UTP18, VAMP8, VAPA, VARS1, VASP, VCAM1,
VCL, VCP, VDAC1, VDAC2, VIM, VPS26A, VPS28, VPS33A, VPS33B, VPS35, VPS36, VPS51, VRK1, VTA1, WAPL, WDR18, WDR33, WDR36, WDR5, WIZ, WRNIP1, XPO1, XPO5, XPO6, XRCC5,
XRCC6, XRN2, YARS1, YBX1, YBX2, YBX3, YEATS4, YES1, YLPM1, YTHDC2, YTHDF2, YWHAB, YWHAE, YWHAG, YWHAH, YWHAQ, YWHAZ, YY1, ZBTB7C, ZC3HAV1, ZC3HC1, ZNF326, ZNF638, ZW10, ZYX

Link: http://www.ncbi.nlm.nih.gov/gene/8301
